regulation of gastrulation
Bos taurus, Gene Ontology annotations

Any process that modulates the rate or extent of gastrulation. Gastrulation is the complex and coordinated series of cellular movements that occurs at the end of cleavage during embryonic development of most animals.

Identifier: GO:0010470
Parent terms: is a regulation of anatomical structure morphogenesis; is a regulation of embryonic development
Regulates: regulates gastrulation
Child terms with annotated genes: positive regulation of gastrulation (5)
Aspect: biological process
Evidence codes: IEA electronic annotation; ISS sequence or structural similarity

Genes annotated directly (2):
- CRB2 (crumbs cell polarity complex component 2): involved in, IEA
- POGLUT1 (protein O-glucosyltransferase 1): involved in, ISS; IEA

Further genes annotated to more specific terms (5):
OSR1 OTX2 RACK1 SCX TENM4
